TUBB
Homo sapiens, Harmonizome dataset Pathway Commons Protein-Protein Interactions

tubulin, beta class I. This gene encodes a beta tubulin protein. This protein forms a dimer with alpha tubulin and acts as a structural component of microtubules. Mutations in this gene cause cortical dysplasia, complex, with other brain malformations 6. Alternative splicing results in multiple splice variants. There are multiple pseudogenes for this gene on chromosomes 1, 6, 7, 8, 9, and 13. [provided by RefSeq, Jun 2014] (NCBI Entrez Gene Database, 203068)

Link: http://www.ncbi.nlm.nih.gov/gene/203068
Set type: interacting protein
Association: protein-protein associations from low-throughput or high-throughput protein-protein interaction data
Measurement: association by data aggregation

Genes (2960):
A1CF, A2M, AAK1, AAMP, AARS1, ABAT, ABCD3, ABCE1, ABCF1, ABCF2, ABCF3, ABHD12, ABL1, ABLIM1, ABLIM3, ABT1, ACAA1, ACACA, ACACB, ACAD11, ACAD9, ACADM, ACADVL, ACAT1, ACIN1,
ACLY, ACO2, ACOT8, ACOT9, ACOX1, ACP1, ACP2, ACSM3, ACTA1, ACTA2, ACTB, ACTBL2, ACTC1, ACTG1, ACTG2, ACTL6A, ACTN1, ACTN4, ACTR1A, ACTR2, ACTR3, ADAMTSL4, ADAR, ADD1, ADD3,
ADGRE5, ADNP, ADRB2, ADRM1, AFG2A, AFG2B, AFG3L2, AGBL1, AGFG1, AGK, AGL, AGO1, AGO2, AGO3, AGO4, AGPS, AGRN, AHCY, AHNAK, AHSA1, AHSG, AIFM1, AIMP1, AIMP2, AIRE,
AJUBA, AK2, AKAP1, AKAP11, AKAP5, AKAP7, AKAP8, AKAP8L, AKAP9, AKR7A2, AKT1, ALB, ALDH18A1, ALDH1B1, ALDH2, ALDH3A2, ALDH9A1, ALDOA, ALDOC, ALG1, ALYREF, AMPD1, ANAPC1, ANAPC10, ANAPC2,
ANAPC7, ANGPT2, ANK2, ANKAR, ANKFY1, ANKHD1, ANKRD17, ANKRD30B, ANLN, ANP32A, ANP32B, ANXA1, ANXA11, ANXA2, ANXA3, ANXA4, ANXA5, ANXA6, ANXA7, AP1B1, AP2A1, AP2B1, AP2M1, AP2S1, AP3B1,
AP3D1, APBB1, APBB1IP, APEX1, API5, APLP1, APMAP, APOB, APOBEC3B, APOE, APP, APRT, AQR, ARAP1, ARC, ARCN1, ARF1, ARF4, ARF5, ARFGEF2, ARFIP1, ARG1, ARGLU1, ARHGAP1, ARHGAP32,
ARHGEF1, ARHGEF2, ARID1A, ARL1, ARL2, ARL8A, ARL8B, ARNT, ARPC1A, ARPC2, ARPC3, ARPC4, ARPC5, ARR3, ARRB1, ARRB2, ASAH1, ASB17, ASCC2, ASCC3, ASCL2, ASF1A, ASF1B, ASH2L, ASNS,
ASPH, ATAD1, ATAD3A, ATAD3B, ATF2, ATG16L1, ATG3, ATG4A, ATG4B, ATG7, ATIC, ATM, ATP1A1, ATP1A2, ATP1A3, ATP1B3, ATP2A2, ATP2A3, ATP5F1A, ATP5F1B, ATP5F1C, ATP5F1D, ATP5ME, ATP5MF, ATP5MG,
ATP5MK, ATP5PB, ATP5PD, ATP5PF, ATP5PO, ATP6AP1, ATP6V1G2, ATR, ATRX, ATXN10, ATXN2L, ATXN3, AUH, AUP1, AURKA, AURKB, AZGP1, AZI2, B4GALT1, BABAM1, BACH1, BACH2, BAG2, BAG4, BAG6,
BASP1, BAX, BAZ1A, BCAP31, BCAR1, BCAR3, BCAS2, BCKDHA, BCL2L2-PABPN1, BCL7C, BCLAF1, BEND4, BEND5, BET1, BID, BIN1, BLM, BLVRB, BMP2K, BMPR2, BMS1, BOLA2, BPIFC, BPNT1, BRCA1,
BRD2, BRD4, BRD7, BRD8, BRIX1, BSG, BTAF1, BTD, BTN2A1, BUB1, BUB1B, BUB3, BUD23, BUD31, BYSL, BZW1, BZW2, C10orf90, C18orf32, C19orf53, C1orf35, C1QBP, C3, C8orf33, CAB39,
CACYBP, CAD, CALB1, CALCOCO2, CALD1, CALM1, CALML5, CALR, CALU, CAMK1D, CAMK2D, CAMK2G, CAMKK2, CAMSAP3, CAND1, CANX, CAP1, CAPG, CAPN1, CAPNS1, CAPRIN1, CAPZA1, CAPZB, CARD10, CARM1,
CASP8, CAT, CAV1, CAVIN1, CAVIN3, CBL, CBLB, CBR1, CBR3, CBS, CBX3, CBX5, CCAR1, CCDC124, CCDC47, CCDC59, CCDC8, CCDC85C, CCDC86, CCM2L, CCNB1, CCND1, CCNT1, CCT2, CCT3,
CCT4, CCT5, CCT6A, CCT7, CCT8, CD109, CD276, CD2AP, CD36, CD4, CD44, CD59, CD81, CDC16, CDC20, CDC23, CDC27, CDC37, CDC42, CDC5L, CDC73, CDCA4, CDCP1, CDIPT, CDK1,
CDK11A, CDK11B, CDK12, CDK2, CDK2AP1, CDK3, CDK4, CDK5, CDK5RAP2, CDK6, CDK9, CDKN1A, CDKN2A, CDKN2AIP, CDSN, CDYL, CELF1, CELF2, CEP250, CEP290, CEP55, CEP76, CEPT1, CFAP410, CFL1,
CFL2, CGGBP1, CHAF1A, CHAF1B, CHCHD1, CHCHD2, CHCHD3, CHCHD6, CHD1L, CHD3, CHD4, CHD7, CHD8, CHEK1, CHERP, CHLSN, CHMP2A, CHMP4B, CHP1, CHTF18, CHTOP, CHUK, CIRBP, CIZ1, CKAP4,
CKAP5, CKB, CKM, CKMT1A, CLASP1, CLIC1, CLINT1, CLIP1, CLN5, CLNS1A, CLP1, CLPB, CLPP, CLPTM1, CLPX, CLTA, CLTC, CLTCL1, CLU, CMAS, CMBL, CNBP, CNDP2, CNGA3, CNN1,
CNN3, CNOT1, CNOT10, CNOT12, CNOT3, CNP, CNTNAP2, COA5, COA6, COASY, COBLL1, COL17A1, COL1A1, COL5A1, COL8A1, COLGALT1, COPA, COPB1, COPB2, COPE, COPG1, COPG2, COPS3, COPS4, COPS5,
COPS6, CORO1B, CORO1C, COX17, COX4I1, COX5A, COX5B, COX6C, COXFA4, CPA1, CPAP, CPLX1, CPNE3, CPNE8, CPOX, CPSF1, CPSF2, CPSF3, CPSF4, CPSF6, CPSF7, CPT1A, CPT2, CRIPT, CRISPLD2,
CRK, CRKL, CRTAP, CRYAB, CRYBG1, CRYZ, CS, CSDE1, CSE1L, CSK, CSN2, CSNK1A1, CSNK2A1, CSNK2A2, CSNK2B, CSTA, CSTB, CSTF1, CSTF2, CSTF3, CTBP1, CTBP2, CTCF, CTNNA1, CTNNB1,
CTNND1, CTPS1, CTSA, CTSD, CTSH, CTTN, CUL1, CUL2, CUL3, CUL4A, CUL4B, CUL5, CUL7, CUL9, CWC15, CWF19L1, CYB5B, CYB5R3, CYB5R4, CYC1, CYCS, CYP2C8, CYP4Z2P, DAD1, DAGLB,
DAP3, DAPK3, DARS1, DARS2, DAZAP1, DBN1, DBR1, DBT, DCAF1, DCD, DCPH1, DCTN1, DCTN2, DCUN1D1, DDA1, DDAH1, DDB1, DDOST, DDR1, DDRGK1, DDX1, DDX17, DDX18, DDX19A, DDX19B,
DDX20, DDX21, DDX23, DDX24, DDX27, DDX28, DDX39A, DDX39B, DDX3X, DDX3Y, DDX4, DDX41, DDX42, DDX46, DDX47, DDX5, DDX50, DDX54, DDX55, DDX56, DDX6, DECR1, DENND3, DEPDC7, DES,
DFFA, DGAT2L7P, DGKE, DGKG, DGKH, DGKZ, DHCR24, DHCR7, DHRS2, DHRS4, DHRS7, DHRS7B, DHX15, DHX16, DHX29, DHX30, DHX36, DHX38, DHX57, DHX8, DHX9, DIAPH1, DIAPH2, DIAPH3, DIDO1,
DIMT1, DIS3, DISC1, DKC1, DLAT, DLD, DLG5, DLST, DMAP1, DMD, DNAAF4, DNAH1, DNAH3, DNAJA1, DNAJA2, DNAJA3, DNAJA4, DNAJB1, DNAJB11, DNAJB5, DNAJB6, DNAJC10, DNAJC11, DNAJC13, DNAJC7,
DNAJC9, DNASE2, DNM1, DNM1L, DNM2, DNMT1, DOCK1, DOCK2, DOCK5, DOCK7, DOCK8, DOK1, DOK7, DPF2, DPM1, DPP7, DPY30, DPYSL2, DRC4, DRG1, DSC1, DSC2, DSG1, DSG4, DSP,
DST, DTD1, DTYMK, DUS3L, DUT, DYNC1H1, DYNC1I1, DYNC1I2, DYNC1LI1, DYNC1LI2, DYNC2H1, DYNLL1, DYNLL2, EBNA1BP2, ECE1, ECH1, ECPAS, ECT2, EDC4, EEA1, EEF1A1, EEF1A1P5, EEF1A2, EEF1B2, EEF1D,
EEF1E1, EEF1G, EEF2, EEFSEC, EFNB1, EFTUD2, EGFR, EHD1, EHD4, EHHADH, EHMT1, EHMT2, EIF2AK2, EIF2B1, EIF2B2, EIF2B3, EIF2B4, EIF2B5, EIF2D, EIF2S1, EIF2S2, EIF2S3, EIF3A, EIF3B, EIF3C,
EIF3CL, EIF3D, EIF3E, EIF3F, EIF3G, EIF3H, EIF3I, EIF3J, EIF3K, EIF3L, EIF3M, EIF4A1, EIF4A2, EIF4A3, EIF4B, EIF4E, EIF4EBP3, EIF4G1, EIF4G2, EIF4G3, EIF4H, EIF5, EIF5A, EIF5A2, EIF5AL1,
EIF5B, EIF6, EIPR1, ELAVL1, ELF2, ELOB, ELOC, ELP1, EMC1, EMD, EMG1, EML4, ENAH, ENO1, ENO2, ENO3, ENY2, EPB41, EPB41L1, EPB41L2, EPB41L3, EPB41L5, EPDR1, EPHA2, EPHA3,
EPHB4, EPHX1, EPPK1, EPRS1, EPS15, EPS15L1, EPS8L2, ERAL1, ERBB2, ERC2, ERCC1, ERCC6L, ERG, ERH, ERI1, ERLIN1, ERLIN2, ERO1A, ERP29, ERP44, ESD, ESF1, ESR1, ESS2, ESYT1,
ESYT2, ETF1, ETFA, ETV6, EWSR1, EXOC1, EXOC2, EXOC3, EXOC4, EXOC5, EXOC7, EXOSC1, EXOSC10, EXOSC2, EXOSC3, EXOSC4, EXOSC5, EXOSC6, EXOSC9, EYS, EZR, F7, F8, FAF1, FAM120A,
FAM151B, FAM162A, FAM186B, FAM91A1, FANCD2, FANCI, FAR1, FARP1, FARSB, FASN, FASTKD2, FASTKD4, FAU, FBL, FBN1, FBXO2, FBXO22, FBXO3, FBXO6, FBXW8, FEN1, FER, FERMT1, FERMT2, FERMT3,
FGFBP1, FH, FHL2, FHOD1, FIP1L1, FIS1, FKBP10, FKBP1A, FKBP4, FKBP5, FKBP8, FKBP9, FLCN, FLG, FLG2, FLII, FLNA, FLNB, FLNC, FLYWCH1, FMR1, FN1, FNBP1, FNIP1, FNTA,
FOLR1, FOXK1, FOXK2, FSCN1, FTO, FTSJ3, FUBP1, FUBP3, FUS, FXR1, FYCO1, FYTTD1, G3BP1, G3BP2, G6PD, GAA, GABARAP, GABARAPL1, GABARAPL2, GAK, GALK1, GANAB, GAPDH, GAR1, GARS1,
GART, GATAD2A, GATAD2B, GBA1, GCDH, GCN1, GDAP1, GDI1, GDI2, GEMIN2, GEMIN4, GEMIN5, GEMIN6, GET3, GFAP, GGH, GID8, GIGYF1, GIGYF2, GIPC1, GLA, GLIS2, GLMP, GLO1, GLRX3,
GLS, GLUD1, GLUD2, GM2A, GMDS, GMFB, GMPPA, GMPS, GNA14, GNAI1, GNAI2, GNAI3, GNAS, GNB1, GNB1L, GNB2, GNB3, GNB4, GNL2, GNL3, GNL3L, GNPAT, GNS, GOLGA2, GOLGA7,
GOLGB1, GOT1, GP1BB, GPAA1, GPATCH4, GPC4, GPC6, GPI, GPKOW, GPRC5A, GPS2, GRB10, GRB2, GRB7, GRK2, GRM1, GRPEL1, GRSF1, GRWD1, GSDME, GSK3A, GSK3B, GSN, GSPT1, GSTK1,
GSTM1, GSTM3, GSTM5, GSTP1, GTF2A1, GTF2B, GTF2E1, GTF2E2, GTF2F1, GTF2H4, GTF2I, GTF3C1, GTF3C2, GTF3C3, GTF3C4, GTF3C5, GTPBP1, GTPBP10, GTPBP4, GTSE1, GUCY2F, GUF1, GUK1, GULP1, GUSB,
GYG1, GYS1, H1-0, H1-1, H1-10, H1-2, H1-3, H1-4, H1-5, H1-6, H2AC12, H2AC13, H2AC14, H2AC19, H2AC20, H2AC21, H2AC25, H2AC4, H2AC6, H2AC7, H2AJ, H2AX, H2AZ2, H2BC11, H2BC12,
H2BC12L, H2BC13, H2BC14, H2BC15, H2BC17, H2BC18, H2BC21, H2BC26, H2BC3, H2BC5, H2BC7, H2BC9, H3-3A, H3-4, H3-5, H3C15, H3C2, H4C6, HACD3, HADH, HADHA, HADHB, HARS1, HARS2, HAT1,
HAUS1, HAUS2, HAUS7, HAX1, HBA2, HBD, HBE1, HBG1, HBG2, HBS1L, HBZ, HCFC1, HCFC2, HCLS1, HDAC1, HDAC2, HDAC5, HDAC6, HDHD5, HDLBP, HEATR1, HEBP1, HEBP2, HELLS, HEMGN,
HERC2, HEXA, HEXIM1, HEXIM2, HEY1, HGS, HIC2, HIKESHI, HIP1, HIP1R, HIRA, HIRIP3, HK1, HK2, HKDC1, HLA-B, HLTF, HM13, HMGA1, HMGB1, HMGB2, HMGB3, HMMR, HNF4A, HNRNPA0,
HNRNPA1, HNRNPA2B1, HNRNPA3, HNRNPAB, HNRNPC, HNRNPCL1, HNRNPD, HNRNPDL, HNRNPF, HNRNPH1, HNRNPH2, HNRNPH3, HNRNPK, HNRNPL, HNRNPLL, HNRNPM, HNRNPR, HNRNPU, HNRNPUL1, HNRNPUL2, HOXA9, HOXB9, HOXC8, HOXC9, HP1BP3,
HPRT1, HPSE, HRNR, HS2ST1, HSD17B10, HSD17B12, HSD17B4, HSDL2, HSP90AA1, HSP90AA2P, HSP90AB1, HSP90AB2P, HSP90B1, HSPA12A, HSPA13, HSPA1B, HSPA1L, HSPA2, HSPA4, HSPA4L, HSPA5, HSPA6, HSPA7, HSPA8, HSPA9,
HSPB1, HSPBP1, HSPD1, HSPE1, HSPH1, HTATSF1, HTR7, HTRA1, HTRA2, HTT, HUWE1, HYOU1, IARS1, ICAM1, IDH1, IDH2, IDS, IER3IP1, IFI16, IFIH1, IFIT2, IFT54, IGF2BP1, IGF2BP2, IGF2BP3,
IGF2R, IGHG1, IGHG2, IGHM, IGKV1-5, IGSF8, IK, IKBKB, IKBKE, IKBKG, ILF2, ILF3, ILK, IMMT, IMP3, IMPDH2, INA, INPP4B, INPPL1, INTS1, INTS12, INTS13, INTS3, INTS6, INTS8,
IPO5, IPO7, IPO8, IPO9, IQCB1, IQGAP1, IQGAP2, IQGAP3, IQSEC1, IRAK1, IRF3, IRGQ, IRS4, IST1, ISYNA1, ITCH, ITGA11, ITGA2, ITGA3, ITGA4, ITGA5, ITGAV, ITGB1, ITGB4, ITPK1,
ITPR3, ITSN2, JAK1, JUN, JUP, KANSL1, KARS1, KAT2A, KBTBD6, KCNAB1, KCNAB2, KCNH2, KCTD12, KCTD3, KCTD9, KDM1A, KEAP1, KHDRBS1, KHSRP, KIDINS220, KIF11, KIF21A, KIF26A, KIF27, KIF2A,
KIF2C, KIF3A, KIF3C, KIF4A, KIF5B, KIFBP, KIFC1, KLB, KLF16, KLHL12, KLHL7, KMT2C, KMT2D, KMT5C, KNDC1, KNL1, KPNA1, KPNA2, KPNA3, KPNA4, KPNA5, KPNA6, KPNB1, KRT1, KRT10,
KRT13, KRT14, KRT15, KRT16, KRT17, KRT18, KRT19, KRT2, KRT24, KRT27, KRT3, KRT31, KRT32, KRT33B, KRT35, KRT4, KRT5, KRT6A, KRT6B, KRT6C, KRT7, KRT71, KRT73, KRT75, KRT76,
KRT77, KRT78, KRT8, KRT80, KRT81, KRT82, KRT85, KRT9, KRTCAP2, KTI12, KTN1, KYAT3, KYNU, L1CAM, L1RE1, LAD1, LAMA5, LAMB2, LAMC1, LAMP1, LAMP2, LANCL1, LARP1, LARP1B, LARP4,
LARP4B, LARS1, LAS1L, LCK, LDHA, LDHAL6A, LDHB, LDLRAP1, LENG1, LENG8, LENG9, LETM1, LETM2, LGALS1, LGALS2, LGALS3BP, LGALS7B, LGMN, LGR4, LIG3, LIMA1, LIMS1, LIN7A, LIN7C, LLGL1,
LMAN1, LMAN2, LMNA, LMNB1, LMO7, LNPEP, LONP1, LOX, LPCAT2, LRP1B, LRP4, LRPPRC, LRRC1, LRRC15, LRRC40, LRRC47, LRRC59, LRRFIP2, LRRK1, LRRK2, LRWD1, LSG1, LSM1, LSM12, LSM14A,
LSM14B, LSM2, LSM3, LSM4, LSM6, LSM7, LTN1, LTV1, LUC7L, LUC7L2, LUC7L3, LUZP1, LYAR, LYPLA1, LYPLA2, LYPLAL1, LYZ, M6PR, MACC1, MACF1, MACROD1, MACROH2A1, MAD1L1, MAD2L1, MAG,
MAGED1, MAGED2, MAGEE2, MAGT1, MAIP1, MAMDC2, MAN1B1, MAN2B1, MAP1A, MAP1B, MAP1LC3A, MAP1LC3B, MAP1S, MAP2, MAP2K2, MAP2K3, MAP2K4, MAP2K7, MAP3K1, MAP3K10, MAP3K11, MAP3K14, MAP3K3, MAP3K5, MAP3K7,
MAP3K8, MAP4, MAP4K4, MAP6, MAP7, MAP7D1, MAP7D2, MAPK1, MAPK14, MAPK7, MAPK8, MAPKAP1, MAPRE1, MAPT, MARCKS, MARCKSL1, MARK1, MARK2, MARK3, MARK4, MARS1, MAT2A, MAT2B, MATR3, MAZ,
MBD3, MBNL1, MBP, MCCC1, MCCC2, MCM2, MCM3, MCM4, MCM5, MCM6, MCM7, MDH1, MDH2, MDM2, MDN1, ME2, MED1, MED12, MED12L, MED14, MED16, MED21, MED30, MED4, MED8,
MELK, MEMO1, MET, METTL1, METTL13, MFAP4, MGME1, MICU1, MICU2, MIF, MKI67, MLEC, MLF2, MLH1, MLKL, MLLT11, MLST8, MME, MMP2, MMRN1, MMS19, MOB1A, MOB1B, MOGS, MORF4L1,
MORF4L2, MOV10, MPG, MPHOSPH10, MPO, MPP2, MPRIP, MRE11, MRGBP, MRM1, MRPL11, MRPL12, MRPL15, MRPL16, MRPL17, MRPL18, MRPL19, MRPL40, MRPL41, MRPL43, MRPL48, MRPL9, MRPS11, MRPS12, MRPS14,
MRPS15, MRPS16, MRPS17, MRPS18B, MRPS18C, MRPS2, MRPS22, MRPS23, MRPS26, MRPS27, MRPS28, MRPS31, MRPS34, MRPS35, MRPS7, MRPS9, MRTO4, MSANTD4, MSH2, MSH6, MSN, MSR1, MSX1, MTA1, MTA2,
MTA3, MTAP, MTDH, MTFMT, MTHFD1, MTHFD1L, MTOR, MTPN, MTR, MTREX, MVP, MX1, MYBBP1A, MYC, MYCBP, MYCBP2, MYDGF, MYH1, MYH10, MYH14, MYH9, MYL12A, MYL12B, MYL4, MYL6,
MYL6B, MYLK2, MYO15B, MYO18A, MYO1A, MYO1B, MYO1C, MYO3B, MYO5A, MYO5C, MYO6, MYO9A, MZT2B, NAA15, NAA38, NACA, NACC1, NAP1L1, NAP1L4, NAPA, NARS1, NARS2, NASP, NAT10, NBN,
NBPF8, NBR1, NCALD, NCAM1, NCAPD2, NCAPD3, NCAPG, NCAPH, NCAPH2, NCBP1, NCEH1, NCOA5, NCOA6, NCOA7, NCOR1, NCOR2, NCSTN, NDC80, NDUFA13, NDUFA2, NDUFA5, NDUFA8, NDUFAF3, NDUFAF4, NDUFS1,
NDUFS3, NDUFS7, NEDD1, NEDD4, NEDD8, NEFH, NEFL, NEFM, NEK1, NEK9, NELFA, NELFB, NELFCD, NELFE, NEXN, NF1, NFATC2IP, NFIC, NFKB1, NFKB2, NFKBIA, NFKBIB, NFKBIE, NHERF1, NHS,
NIBAN2, NIF3L1, NIP7, NIPBL, NIPSNAP1, NIPSNAP2, NISCH, NKAP, NKRF, NME1, NME2, NME2P1, NME4, NMT1, NOA1, NOB1, NOC2L, NOC3L, NOC4L, NOLC1, NOM1, NOMO1, NOMO3, NONO, NOP10,
NOP14, NOP16, NOP2, NOP53, NOP56, NOP9, NPC1, NPEPPS, NPHP1, NPLOC4, NPM1, NQO1, NQO2, NR2C2, NR2F2, NR2F6, NRF1, NRG1, NSDHL, NSF, NSMAF, NSRP1, NSUN2, NSUN5, NTPCR,
NUAK1, NUCB2, NUCLEOLIN, NUDC, NUDT1, NUDT16, NUDT16L1, NUDT21, NUDT3, NUF2, NUFIP2, NUMA1, NUP107, NUP153, NUP155, NUP188, NUP205, NUP210, NUP214, NUP37, NUP50, NUP88, NUP93, NUP98, NUSAP1,
NXF1, OAT, OBSL1, OCIAD2, OCRL, OFD1, OGT, OLA1, OPA1, OPTN, ORC2, ORC3, OSBPL8, OTUB1, OTUD4, OXCT1, OXSR1, P3H1, P4HA1, P4HA2, P4HB, P4HTM, PABPC1, PABPC4, PABPN1,
PACRG, PACS1, PAFAH1B1, PAFAH1B3, PAICS, PAIP2, PAK1, PAK4, PALM2AKAP2, PAN2, PARP1, PARP4, PARVA, PARVB, PAWR, PAXIP1, PBRM1, PBXIP1, PC, PCBD1, PCBP1, PCBP2, PCBP3, PCCA, PCCB,
PCF11, PCID2, PCK2, PCM1, PCMT1, PCNA, PCNT, PCP4, PCP4L1, PCYOX1, PDCD10, PDCD6, PDCD6IP, PDCD7, PDE4DIP, PDF, PDHA1, PDHB, PDIA3, PDIA4, PDIA6, PDLIM7, PDPK1, PDRG1, PDXK,
PEA15, PEBP1, PECR, PEF1, PEG10, PEG3, PELO, PELP1, PES1, PEX1, PEX10, PEX13, PEX14, PEX16, PEX19, PEX2, PEX3, PEX5, PFDN2, PFDN4, PFKFB3, PFKL, PFKM, PFKP, PFN1,
PFN2, PGAM1, PGAM2, PGAM4, PGAM5, PGD, PGGT1B, PGK1, PGM2, PGRMC1, PGRMC2, PHB1, PHB2, PHF3, PHF5A, PHGDH, PHLDB2, PHLDB3, PI4KA, PICALM, PIGK, PIGR, PIGS, PIGT, PIK3C2A,
PIK3CA, PIK3CB, PIK3R1, PIK3R2, PIK3R3, PIK3R4, PIM1, PIN1, PINK1, PIP, PIP4K2A, PKLR, PKM, PKN1, PKN2, PKP1, PKP2, PKP3, PLA1A, PLA2G15, PLCB3, PLCD3, PLEC, PLK1, PLOD1,
PLOD2, PLOD3, PLP1, PLP2, PLRG1, PLS3, PLXNB2, PMVK, PNKD, PNN, PNO1, PNP, PNPLA6, PODXL2, POF1B, POFUT2, POFUT4, POGZ, POLD1, POLD2, POLD3, POLDIP2, POLDIP3, POLE, POLH,
POLR1A, POLR1C, POLR1E, POLR1G, POLR2A, POLR2B, POLR2C, POLR2D, POLR2E, POLR2H, POLR2I, POLR3A, POLR3C, POLR3D, POLR3E, POLRMT, POM121, POP1, POP4, POP5, POTEE, POTEF, POTEI, POTEJ, POTEKP,
PPA1, PPAN, PPARG, PPFIA1, PPIA, PPIB, PPID, PPIF, PPIG, PPIH, PPIL1, PPL, PPM1A, PPM1B, PPM1D, PPM1G, PPP1CA, PPP1CB, PPP1CC, PPP1R10, PPP1R12A, PPP1R9B, PPP2CA, PPP2CB, PPP2R1A,
PPP2R1B, PPP2R2B, PPP2R2D, PPP2R5A, PPP2R5C, PPP2R5D, PPP2R5E, PPP3CA, PPP3CB, PPP3R1, PPP4C, PPP6C, PPP6R3, PPT1, PRC1, PRCC, PRDX1, PRDX2, PRDX3, PRDX4, PRDX5, PRDX6, PRH2, PRKAA1, PRKAA2,
PRKAB1, PRKAB2, PRKACA, PRKAG1, PRKAG2, PRKAR1A, PRKAR1B, PRKAR2A, PRKAR2B, PRKCA, PRKCD, PRKCI, PRKCSH, PRKCZ, PRKDC, PRKG1, PRKN, PRKRA, PRMT1, PRMT5, PRP4K, PRPF19, PRPF3, PRPF31, PRPF38B,
PRPF39, PRPF4, PRPF40A, PRPF6, PRPF8, PRPH, PRPSAP2, PRR5, PRRC2A, PRRC2C, PRSS1, PRXL2A, PSAP, PSD4, PSIP1, PSMA1, PSMA2, PSMA3, PSMA4, PSMA5, PSMA6, PSMA7, PSMB1, PSMB2, PSMB3,
PSMB4, PSMB5, PSMB6, PSMB7, PSMC1, PSMC2, PSMC3, PSMC4, PSMC5, PSMC6, PSMD1, PSMD11, PSMD12, PSMD13, PSMD2, PSMD3, PSMD4, PSMD6, PSMD9, PSME3, PSPC1, PSTPIP1, PSTPIP2, PTBP1, PTBP2,
PTBP3, PTCD3, PTCH2, PTGES3, PTGR3, PTK2, PTK2B, PTMA, PTPN1, PTPN11, PTPN23, PTRH2, PTS, PUF60, PUM1, PUM2, PUM3, PURA, PUS1, PUS7, PUS7L, PWP1, PXN, PYCR1, PYCR2,
PYCR3, PYGB, PYGL, QARS, QDPR, QKI, QPCT, QPCTL, R3HCC1, RAB10, RAB11A, RAB11FIP5, RAB14, RAB15, RAB1A, RAB1B, RAB21, RAB23, RAB2A, RAB2B, RAB33B, RAB35, RAB39A, RAB3C, RAB3GAP2,
RAB5C, RAB6A, RAB7A, RAB8A, RAB8B, RABAC1, RABGAP1, RAC1, RAC2, RAC3, RACGAP1, RACK1, RAD18, RAD21, RAD23A, RAD50, RAE1, RAI14, RALGAPA1, RALGAPA2, RALGAPB, RALY, RAMAC, RAN, RANBP1,
RANBP2, RANBP6, RANBP9, RANGAP1, RAP1A, RAP1B, RAP2C, RARS1, RARS2, RASAL3, RASSF1, RASSF5, RAVER1, RBBP4, RBBP5, RBBP6, RBBP7, RBFOX2, RBM10, RBM12, RBM12B, RBM14, RBM15, RBM15B, RBM17,
RBM19, RBM22, RBM25, RBM26, RBM27, RBM28, RBM3, RBM34, RBM39, RBM4, RBM42, RBM45, RBM4B, RBM7, RBMX, RBMXL1, RBMXL2, RBX1, RCBTB1, RCC1, RCC2, RCN1, RCN2, RCOR1, RDX,
RECQL, RECQL4, REL, RELA, RELB, RER1, REV1, RFC1, RFC2, RFC3, RFC4, RFC5, RFT1, RFX1, RFX5, RGS3, RHOC, RICTOR, RIF1, RILPL1, RIN2, RING1, RIOK1, RIPK1, RIPK2,
RIPK3, RNF130, RNF146, RNF17, RNF2, RNF32-DT, RNH1, RNMT, RNPC3, RNPS1, RO60, ROCK1, ROCK2, RPA1, RPA2, RPA3, RPAP3, RPF2, RPL10, RPL10A, RPL10L, RPL11, RPL12, RPL13, RPL13A,
RPL14, RPL15, RPL17, RPL18, RPL18A, RPL19, RPL21, RPL22, RPL23, RPL23A, RPL24, RPL26, RPL26L1, RPL27, RPL27A, RPL28, RPL29, RPL3, RPL30, RPL31, RPL32, RPL34, RPL35, RPL35A, RPL36,
RPL36A, RPL37, RPL37A, RPL38, RPL4, RPL5, RPL6, RPL7, RPL7A, RPL7L1, RPL8, RPLP0, RPLP0P6, RPLP1, RPLP2, RPN1, RPN2, RPP30, RPP38, RPRD1A, RPS10, RPS10P5, RPS11, RPS12, RPS13,
RPS14, RPS15, RPS15A, RPS16, RPS17, RPS18, RPS19, RPS19BP1, RPS2, RPS20, RPS21, RPS23, RPS24, RPS25, RPS26, RPS27, RPS27L, RPS28, RPS29, RPS3, RPS3A, RPS4X, RPS4Y1, RPS4Y2, RPS5,
RPS6, RPS6KA1, RPS6KA3, RPS6KA4, RPS6KA6, RPS6KB2, RPS7, RPS8, RPS9, RPSA, RPTN, RRBP1, RRP1, RRP12, RRS1, RSL1D1, RTCA, RTCB, RTN4, RTRAF, RUVBL1, RUVBL2, RXRB, S100A10, S100A11,
S100A16, S100A2, S100A6, S100A7, S100A8, S100A9, SACK1D, SACK1H, SACM1L, SAFB, SAFB2, SAG, SAMHD1, SAR1B, SARNP, SARS1, SART1, SART3, SCAF11, SCAF4, SCAF8, SCAMP3, SCAP, SCARB1, SCARB2,
SCIN, SCO2, SCPEP1, SCRIB, SCYL2, SDAD1, SDC3, SDCBP, SDF4, SDHA, SDHB, SEC13, SEC16A, SEC22B, SEC23A, SEC23B, SEC24A, SEC24B, SEC24C, SEC31A, SEC31B, SEC61A1, SEC61B, SEH1L, SEL1L,
SENP3, SEPTIN7, SEPTIN9, SERBP1, SERPINA1, SERPINA12, SERPINB12, SERPINB13, SERPINB2, SERPINB3, SERPINB4, SERPINE1, SERPINH1, SERTAD4, SET, SETD3, SETX, SF1, SF3A1, SF3A2, SF3A3, SF3B1, SF3B2, SF3B3, SF3B4,
SF3B5, SFI1, SFN, SFPQ, SFXN1, SGO2, SGPL1, SGSH, SH3BGRL2, SHC1, SHMT1, SHMT2, SHOC2, SHROOM3, SIAE, SIK2, SIK3, SIN3A, SIRT2, SKA1, SKA2, SKA3, SKIC3, SKIC8, SKP1,
SLC16A1, SLC1A3, SLC1A5, SLC25A1, SLC25A10, SLC25A11, SLC25A12, SLC25A13, SLC25A18, SLC25A22, SLC25A3, SLC25A31, SLC25A4, SLC25A5, SLC25A6, SLC27A2, SLC2A1, SLC37A4, SLC3A2, SLC5A3, SLIRP, SLK, SLTM, SMAD6, SMARCA2,
SMARCA4, SMARCA5, SMARCAD1, SMARCAL1, SMARCB1, SMARCC1, SMARCC2, SMARCD1, SMARCE1, SMC1A, SMC2, SMC3, SMC4, SMCHD1, SMG5, SMG7, SMN2, SMU1, SMURF1, SMURF2, SMYD3, SNAP25, SNAP29, SNAPC4, SNCA,
SND1, SNRNP200, SNRNP27, SNRNP35, SNRNP40, SNRNP70, SNRPA, SNRPA1, SNRPB, SNRPB2, SNRPC, SNRPD1, SNRPD2, SNRPD3, SNRPE, SNRPF, SNRPG, SNU13, SNUPN, SNW1, SNX12, SNX2, SNX3, SOS1, SOX15,
SPAG17, SPATA24, SPATA7, SPATS2L, SPECC1, SPECC1L, SPEN, SPG7, SPIN1, SPIRE1, SPOP, SPP1, SPR, SPRR2A, SPRR2B, SPRR2D, SPRR2E, SPRR2G, SPTAN1, SPTBN1, SPTBN2, SPTLC1, SQOR, SQSTM1, SREK1,
SRI, SRM, SRP14, SRP19, SRP54, SRP68, SRP72, SRP9, SRPK1, SRPRA, SRPRB, SRPX, SRRM1, SRRM2, SRRT, SRSF1, SRSF10, SRSF11, SRSF2, SRSF3, SRSF4, SRSF5, SRSF6, SRSF7, SRSF9,
SSB, SSBP1, SSR1, SSR3, SSR4, SSRP1, SSUH2, ST13, STAB1, STAG1, STAG2, STAT1, STAT2, STAT3, STAT5B, STAU1, STBD1, STIP1, STK10, STK24, STK3, STK33, STK38, STK38L, STK4,
STMN1, STMN4, STOM, STOML2, STON2, STRAP, STRBP, STT3A, STT3B, STUB1, STXBP1, STXBP5, SUB1, SUCLA2, SUGP2, SUGT1, SUMF1, SUMO1, SUMO2, SUMO3, SUN2, SUPT16H, SUPT4H1, SUPT5H, SUPT6H,
SUPV3L1, SURF4, SV2A, SVIL, SVOPL, SYK, SYMPK, SYN2, SYNCRIP, SYNE1, SYNGR1, SYNJ2BP, SYNPO, SYT9, TAB1, TAB2, TACSTD2, TAF1, TAF12, TAF15, TAF5L, TAF9, TAGLN2, TANC2, TANK,
TAOK1, TAOK2, TARDBP, TARS1, TARS2, TBC1D15, TBC1D2B, TBCC, TBCD, TBCE, TBK1, TBKBP1, TBL1XR1, TBL2, TCEAL1, TCERG1, TCOF1, TCP1, TCP11L1, TDRD12, TDRD5, TECR, TEFM, TENM3, TERF2,
TEX10, TF, TFAM, TFB2M, TFCP2, TFG, TFPI, TFRC, TGM1, TGM2, TGM3, THAP1, THBS1, THOC1, THOC2, THOC6, THRAP3, THUMPD1, TIA1, TIAL1, TICAM2, TIMM10, TIMM23, TIMM44, TIMM50,
TIMM9, TINF2, TJP1, TJP2, TKT, TLN1, TLN2, TM9SF2, TMC1, TMED1, TMED10, TMED2, TMED7, TMED9, TMEM109, TMEM160, TMEM205, TMEM214, TMEM33, TMOD3, TMPO, TMX1, TMX3, TNFAIP2, TNFRSF1A,
TNFRSF1B, TNIK, TNK1, TNK2, TNKS, TNPO1, TNPO2, TNPO3, TNRC6A, TNRC6B, TNRC6C, TNS2, TOE1, TOMM22, TOMM34, TOMM70, TOP1, TOP2A, TOPBP1, TOX4, TP53, TP53BP1, TPBG, TPI1, TPM1,
TPM2, TPM3, TPM4, TPP1, TPR, TPX2, TRA2A, TRA2B, TRADD, TRAF1, TRAF2, TRAF6, TRAP1, TREML2, TRIM11, TRIM21, TRIM25, TRIM28, TRIM29, TRIM33, TRIM41, TRIM45, TRIP11, TRIP12, TRIP13,
TRMT112, TRMT1L, TRMT2A, TRMT6, TRMT61A, TRRAP, TRUB1, TSG101, TSGA10, TSLIG2, TSLIG3A, TSLIG3B, TSN, TSPAN10, TSPEAR, TSPYL4, TSR1, TSR2, TTBK1, TTBK2, TTC1, TTC4, TTC9C, TTK, TTLL12,
TTN, TUBA1A, TUBA1B, TUBA1C, TUBA3C, TUBA3E, TUBA4A, TUBA4B, TUBA8, TUBAL3, TUBB1, TUBB2A, TUBB2B, TUBB3, TUBB4A, TUBB4B, TUBB6, TUBB8, TUBG1, TUBG2, TUBGCP2, TUBGCP3, TUBGCP4, TUFM, TUT4,
TWF1, TWF2, TXN, TXNDC15, TXNDC5, TXNRD1, TYMS, U2AF1, U2AF2, U2SURP, UACA, UBA5, UBA52, UBAP2L, UBASH3B, UBB, UBC, UBD, UBE2A, UBE2B, UBE2C, UBE2K, UBE2L3, UBE2M, UBE2N,
UBE2O, UBE2Q1, UBE2S, UBE2V1, UBE3B, UBE4B, UBL4A, UBL5, UBN1, UBR4, UBR5, UCHL1, UCHL5, UCK2, UFL1, UGDH, UGP2, UHRF1, ULK3, UMPS, UNC45A, UNC80, UNG, UPF1, UPF2,
UQCRC1, UQCRC2, USO1, USP10, USP11, USP19, USP24, USP26, USP28, USP34, USP39, USP48, USP54, USP7, USP9X, UTP14A, UTP18, UTP23, UTP3, UTRN, VAMP2, VAMP3, VAMP8, VAPA, VAPB,
VARS1, VARS2, VASP, VAT1, VAV1, VAV2, VAV3, VCAM1, VCL, VCP, VDAC1, VDAC2, VDAC3, VGF, VIM, VPS33A, VPS33B, VPS35, VPS36, VPS37C, VPS45, VPS51, VPS52, VPS53, VPS54,
VRK1, VSIG8, VTA1, VTN, WAPL, WBP2, WBP4, WDFY3, WDR1, WDR11, WDR18, WDR33, WDR36, WDR41, WDR45B, WDR48, WDR5, WDR6, WDR62, WDR77, WIZ, WNK1, WNK2, WNK3, WRNIP1,
WWP1, WWP2, XAB2, XPNPEP3, XPO1, XPO5, XPO6, XPOT, XRCC1, XRCC5, XRCC6, XRN2, YAE1, YARS1, YBEY, YBX1, YBX3, YEATS4, YES1, YIPF1, YKT6, YLPM1, YTHDC2, YTHDF1, YTHDF2,
YTHDF3, YWHAB, YWHAE, YWHAG, YWHAH, YWHAQ, YWHAZ, YY1, ZAP70, ZBTB1, ZBTB7C, ZC3H11A, ZC3H15, ZC3H4, ZC3HAV1, ZC3HAV1L, ZC3HC1, ZCCHC3, ZCCHC8, ZFP91, ZFR, ZMAT5, ZMPSTE24, ZNF207, ZNF24,
ZNF326, ZNF510, ZNF516, ZNF638, ZNF768, ZNF787, ZNFX1, ZNG1F, ZRANB2, ZYX
